Organism: Homo sapiens
Source: ChEA3 tissue library, muscle
Content: genes co-expressed with the factor in samples of this tissue

Co-expressed genes (300):
ZNF181, ZNF252P, GIN1, THAP9, ZNF25, SYNJ2BP, ZNF41, APPL1, CUL5, MRPS30, PCMTD1, ZNF658B, IBTK, QRSL1, EXOC6, OMA1, PTPN4, OXR1, CCDC43, NAA30, CEP70, NEDD1, DENND1B, DPP8, LYRM7,
MIA2, PDIK1L, FBXO3, AKAP19, ZBTB44, MPP7, FAM185A, SLC25A46, PPM1A, SNX13, TCAIM, ZYG11B, RBL1, PPP1R3A, ZNF17, KIAA0408, TMLHE, FASTKD2, DBT, KLHL8, SOS2, MAPDA, ANO5, ZFYVE9, TOMM70,
PKIA, LRRC39, PRKG1, PPP2R3A, ZFP3, DDX59, ZNF680, IDE, CLASP2, ASB14, NDUFS1, TOGARAM1, EPM2A, TDRD3, CAPZA2, CDKAL1, ASB11, COQ7, NXPE3, ZNF879, SLC9A2, HBS1L, PPARA, ZXDA, GUF1,
USP38, MRPL35, ISCA1, UBE3A, CLPX, USP25, OXNAD1, GPD1L, NR1D2, STYX, FBXO40, RRAGD, OPA1, HSDL2, SLCO5A1, ETFBKMT, KAT2B, FBXL5, RCHY1, VWA8, SAR1B, FAN1, AMD1P3, ETFDH, SIX4,
PAIP2B, DIS3L, CBR4, CRBN, CFL2, HELQ, LMOD2, GPBP1L1, KLHL31, KRR1, AP5M1, XK, FGGY, BKGD, NT5C3A, NUDT12, ZNF671, USP15, REV1, PCBD2, C14orf39, PDP1, GCFC2, FAABTP, ITGB6,
BTBD1, MTRF1, CIPC, KLHL27, FAF1, FBXO34, RHOT1, STAU2, ENPP4, ACOX1, PTCD2, FBXO45, HECTD1, RMND5A, KPNA4, RNF144B, FYTTD1, SFMBT1, PYGO1, MIMS1, FSD2, ARMC8, GFM1, PTPN20, ZNF790,
RPP14, BOLL, AQP4, MAP2K6, COX15, PHTF2, PPP3CC, NDUFAF6, UBR2, ACAT1, USP47, SLC49A4, USO1, NNT, FBXW7, AGL, KTN1, RPS6KA3, CCDC7, ACBD5, RABEP1, TMEM170B, LRRC2, UBR3, PLCL2,
CUL2, ZNF564, TTC21B, CDC37L1, AUH, CADM2, RMDN1, UBXN2A, AGTPBP1, ZNF33A, NDUFB5, PPP1R3C, MPC2, TAPT1, TRMT1L, VEZF1, PEX13, SIM1, ZC3H12C, B3GALNT2, MID2, ZCCHC4, PRKAA2, PDHX, TTC33,
SP4, RMP64, PTCD3, SIRT5, KLHL24, NDUFA9, NCOA4, HFM1, ATP8A1, SCRN3, MYOT, NRG4, TMEM38B, TXLNB, PANK1, TBX15, TRAPPC11, TPM3, SGCG, KLHDC1, ABCB4, DNAJA2, ENPP5, MTMR10, IKZF2,
OSBPL11, SMCO1, CCSER2, TRIM69, PLA2G12A, CPEB3, NIPSNAP2, CHCHD3, USP13, NDUFAF5, ALDH6A1, NAA50, HS3ST5, ACADSB, ZFP62, POLB, GNPAT, ARHGEF6, WI2-1896O14.1, ANKRD40, ANKRD46, CAB39, ENAM, PRKCQ, TRAPPC8,
SESN1, ZFX, KIAA0232, TARS3, SLC25A12, VEZT, ZFAND4, TXNL1, SPAST, LRPPRC, YIPF7, DTWD2, SLC7A2, UTP11, PLCL1, KBTBD2, NEK10, PPP6C, ARK2N, ZNF438, CACNA2D1, ZNF776, DNAJC27, CCDC91, PPP1CB,
RB1CC1, LGALSL, POLR2M, RNF34, BCL2L13, KBTBD12, ABCB7, FBXL4, ENDOD1, LIAS, MLH1, FAM76A, ANKAR, KRABD2, ZNF808, SOCS6, AC013461.1, FBXL17, DLAT, FUNDC2, CNST, MCCC1, MYBPC1, ZNF420, NR3C2

Transcription factor: ZNF658 (zinc finger protein 658)
